Hepatic cysts
Homo sapiens, Human Phenotype Ontology gene annotations

Identifier: HP:0001407
Synonyms: Liver cysts
Parent terms: is a Cystic liver disease

Genes with this phenotype in their diseases (26):
- ALG5 (ALG5 dolichyl-phosphate beta-glucosyltransferase): Autosomal dominant polycystic kidney disease (ORPHA:730, very frequent)
- ALG8 (ALG8 alpha-1,3-glucosyltransferase): polycystic liver disease 3 with or without kidney cysts (OMIM:617874, 5/5)
- ALG9 (ALG9 alpha-1,2-mannosyltransferase): Autosomal dominant polycystic kidney disease (ORPHA:730, very frequent); ALG9-CDG (ORPHA:79328, occasional)
- ALPK3 (alpha kinase 3): cardiomyopathy, familial hypertrophic 27 (OMIM:618052, 1/1)
- BICC1 (BicC family RNA binding protein 1): Autosomal dominant polycystic kidney disease (ORPHA:730, very frequent)
- CC2D2A (coiled-coil and C2 domain containing 2A): Meckel syndrome 6 (OMIM:612284, 7/7)
- CILK1 (ciliogenesis associated kinase 1): Cranioectodermal dysplasia 6 (OMIM:621337, 1/1)
- DNAJB11 (DnaJ heat shock protein family (Hsp40) member B11): polycystic kidney disease 6 with or without polycystic liver disease (OMIM:618061, 9/20); Autosomal dominant polycystic kidney disease (ORPHA:730, very frequent)
- EXTL3 (exostosin like glycosyltransferase 3): immunoskeletal dysplasia with neurodevelopmental abnormalities (OMIM:617425, 6/14)
- GANAB (glucosidase II alpha subunit): Autosomal dominant polycystic kidney disease (ORPHA:730, very frequent); polycystic kidney disease 3 with or without polycystic liver disease (OMIM:600666, 15/19)
- IFNG (interferon gamma): Tuberous sclerosis complex (ORPHA:805, occasional)
- IFT122 (intraflagellar transport 122): cranioectodermal dysplasia 1 (OMIM:218330)
- IFT140 (intraflagellar transport 140): Autosomal dominant polycystic kidney disease (ORPHA:730, very frequent); polycystic kidney disease 9 (OMIM:621164, 11/70)
- JAK1 (Janus kinase 1): autoinflammation, immune dysregulation, and eosinophilia (OMIM:618999, 2/2)
- LRP5 (LDL receptor related protein 5): polycystic liver disease 4 with or without kidney cysts (OMIM:617875, 19/25)
- NEK8 (NIMA related kinase 8): Autosomal dominant polycystic kidney disease (ORPHA:730, very frequent); polycystic kidney disease 8 (OMIM:620903, 2/20); renal-hepatic-pancreatic dysplasia 2 (OMIM:615415, 2/3); 1 more
- NPHP3 (nephrocystin 3): Renal-hepatic-pancreatic dysplasia (ORPHA:294415, occasional); Renal-Hepatic-Pancreatic Dysplasia 1 (OMIM:208540)
- OFD1 (OFD1 centriole and centriolar satellite protein): orofaciodigital syndrome I (OMIM:311200, 1/7)
- PKD1 (polycystin 1, transient receptor potential channel interacting): Autosomal dominant polycystic kidney disease (ORPHA:730, very frequent); polycystic kidney disease 1 (OMIM:173900)
- PKD2 (polycystin 2, transient receptor potential cation channel): Autosomal dominant polycystic kidney disease (ORPHA:730, very frequent); polycystic kidney disease 2 (OMIM:613095, 6/8)
- PKHD1 (PKHD1 ciliary IPT domain containing fibrocystin/polyductin): polycystic kidney disease 4 (OMIM:263200)
- SEC63 (SEC63 protein translocation regulator): polycystic liver disease 2 (OMIM:617004)
- TSC1 (TSC complex subunit 1): Tuberous sclerosis complex (ORPHA:805, occasional)
- TSC2 (TSC complex subunit 2): Tuberous sclerosis complex (ORPHA:805, occasional)
- TTC21B (tetratricopeptide repeat domain 21B): asphyxiating thoracic dystrophy 4 (OMIM:613819, 1/2)
- WDR19 (WD repeat domain 19): Senior-Loken syndrome 8 (OMIM:616307, 1/4); nephronophthisis 13 (OMIM:614377, 1/2)
